pyruvate dehydrogenase complex
Sus scrofa, Gene Ontology annotations

A multi-enzyme complex that catalyzes the oxidative decarboxylation of pyruvate to form acetyl-CoA. The complex comprises multiple copies of three enzymes referred to as E1, E2 and E3: pyruvate dehydrogenase (E1, which may be a homodimer or a heterotetramer of two alpha and two beta subunits, depending on species), dihydrolipoamide S-acetyltransferase (E2), and dihydrolipoamide dehydrogenase (E3). Additional proteins may also be present.

Identifier: GO:0045254
Synonyms: pyruvate dehydrogenase complex (lipoamide)
Parent terms: is a alpha-ketoacid dehydrogenase complex; is a acetyltransferase complex
Aspect: cellular component
Evidence codes: IBA biological aspect of ancestor; IEA electronic annotation; ISS sequence or structural similarity

Genes annotated directly (6):
- DLAT (dihydrolipoamide S-acetyltransferase): part of, IEA; IBA
- DLD (dihydrolipoamide dehydrogenase): part of, IEA; ISS
- PDHA1 (pyruvate dehydrogenase E1 subunit alpha 1): part of, ISS; IBA
- PDHB (pyruvate dehydrogenase E1 subunit beta): part of, IBA
- PDHX (pyruvate dehydrogenase complex component X): part of, IEA; IBA
- PDK2 (pyruvate dehydrogenase kinase 2): part of, IEA
